# mitochondrial transcription

Organism: Candida tropicalis MYA-3404
Source: Gene Ontology annotations
Aspect: biological process
Evidence codes: IEA electronic annotation

The synthesis of RNA from a mitochondrial DNA template, usually by a specific mitochondrial RNA polymerase.

Genes annotated directly (2):
- SUV3 (ATP-dependent RNA helicase): acts upstream of or within, IEA
- MSU1 (Msu1p): acts upstream of or within, IEA

Identifier: GO:0006390
Synonyms: transcription from mitochondrial promoter
Parent terms: is a mitochondrial RNA metabolic process; is a DNA-templated transcription; part of mitochondrial gene expression
